# 3-oxoacyl-[acyl-carrier-protein] reductase (NADPH) activity

Organism: Saccharomyces cerevisiae S288C
Source: Gene Ontology annotations
Aspect: molecular function
Evidence codes: IDA direct assay; IEA electronic annotation; IMP mutant phenotype; RCA reviewed computational analysis

Catalysis of the reaction: (3R)-3-hydroxyacyl-[acyl-carrier protein] + NADP+ = 3-oxoacyl-[acyl-carrier protein] + NADPH + H+.

Genes annotated directly (2):
- OAR1 (3-oxoacyl-): enables, IDA PMID:19571038; IMP PMID:9388293; IEA; RCA (part of fatty acid elongation; occurs in cytosol; has input hydron; has input acetoacetyl-[acp]; has input NADPH(4-)); 8 more
- FAS2 (trifunctional fatty acid synthase subunit FAS2): enables, IDA PMID:365179; IEA; RCA (part of fatty acid elongation; occurs in cytosol; has input hydron; has input acetoacetyl-[acp]; has input NADPH(4-)); RCA (part of fatty acid biosynthetic process; occurs in cytosol; has input hydron; has input information biomacromolecule; has input NADPH(4-)); 7 more

Identifier: GO:0004316
Synonyms: 3-oxoacyl-[acyl-carrier protein] reductase activity; 3-oxoacyl-ACP reductase activity
Parent terms: is a oxidoreductase activity, acting on the CH-OH group of donors, NAD or NADP as acceptor
